ZC2HC1C (Homo sapiens): relations recorded in curated interaction databases

ZC2HC1C interacts with ACTMAP (IntAct/BioGRID) [PMID 32296183]; ACTN2 (IntAct/BioGRID) [PMID 25910212, 32296183]; ANKS1A (BioGRID) [PMID 32296183]; ARMC7 (IntAct/BioGRID) [PMID 32296183]; BANP (IntAct/BioGRID) [PMID 25416956]; BICD2 (IntAct/BioGRID) [PMID 32296183]; BYSL (IntAct/BioGRID) [PMID 32296183]; CABP5 (IntAct/BioGRID) [PMID 32296183]; CALCOCO2 (IntAct/BioGRID/HPRD) [PMID 16189514]; CARD9 (IntAct/BioGRID) [PMID 32296183]; CASP6 (IntAct) [PMID 32814053]; CBY2 (IntAct/BioGRID) [PMID 25416956]; CCDC102B (IntAct/BioGRID) [PMID 32296183]; CCDC136 (IntAct/BioGRID) [PMID 25416956]; CCDC57 (IntAct/BioGRID) [PMID 32296183]; CCDC85B (IntAct/BioGRID/HPRD) [PMID 16189514]; CCDC88B (IntAct/BioGRID) [PMID 32296183]; CCK (IntAct) [PMID 32814053]; CHAT (IntAct) [PMID 32814053]; CIB3 (IntAct/BioGRID) [PMID 32296183]; CLIC3 (IntAct/BioGRID) [PMID 32296183]; CRACR2A (IntAct/BioGRID) [PMID 32296183]; CTTNBP2NL (BioGRID) [PMID 33961781]; CUL7 (BioGRID) [PMID 33961781]; DDX6 (IntAct/BioGRID) [PMID 32296183].
ZC2HC1C interacts with DR1 (IntAct) [PMID 32814053]; EMILIN1 (IntAct/BioGRID) [PMID 25416956, 32296183]; ENKD1 (IntAct/BioGRID) [PMID 32296183]; FAM90A1 (IntAct/BioGRID) [PMID 32296183]; FBXO7 (BioGRID) [PMID 27503909]; FBXW8 (BioGRID) [PMID 33961781]; FGFR1OP2 (IntAct/BioGRID) [PMID 32296183]; FGFR3 (IntAct) [PMID 32814053]; FSD2 (IntAct/BioGRID) [PMID 25416956]; GFAP (IntAct/BioGRID) [PMID 25416956, 32814053]; GOLGA1 (IntAct/BioGRID) [PMID 32296183]; GOLGA2 (IntAct/BioGRID) [PMID 32296183]; GOLGA6A (IntAct/BioGRID) [PMID 32296183]; GPHN (BioGRID) [PMID 33961781]; GPRASP2 (IntAct/BioGRID) [PMID 32296183]; GRIN2C (IntAct) [PMID 32814053]; GTF3C3 (IntAct) [PMID 32814053]; HIP1 (IntAct) [PMID 32814053]; HLA-A (IntAct) [PMID 32814053]; HMOX2 (IntAct) [PMID 32814053]; HNF4A (BIND) [PMID 14988562]; HOOK2 (IntAct/BioGRID) [PMID 25416956, 32296183]; HSF2BP (IntAct/BioGRID) [PMID 32296183]; HSPA9 (BioGRID) [PMID 33961781]; HTT (IntAct) [PMID 32814053].
ZC2HC1C interacts with IFT172 (BioGRID) [PMID 33961781]; IFT22 (BioGRID) [PMID 33961781]; IFT46 (BioGRID) [PMID 33961781]; IFT52 (BioGRID) [PMID 33961781]; IFT57 (BioGRID) [PMID 33961781]; IFT70A (BioGRID) [PMID 33961781]; IFT74 (BioGRID) [PMID 33961781]; IFT81 (BioGRID) [PMID 33961781]; IFT88 (BioGRID) [PMID 33961781]; JPH3 (IntAct) [PMID 32814053]; KASH5 (IntAct/BioGRID) [PMID 32296183]; KAT5 (IntAct/BioGRID) [PMID 32296183, 32814053]; KATNBL1 (IntAct/BioGRID) [PMID 32296183]; KIF1B (IntAct) [PMID 32814053]; KIF9 (IntAct/BioGRID) [PMID 32296183]; KRT15 (IntAct/BioGRID/HPRD) [PMID 16189514, 25416956, 32296183]; KRT20 (IntAct/BioGRID/HPRD) [PMID 16189514]; KRT40 (IntAct/BioGRID) [PMID 25416956]; LAMP2 (IntAct) [PMID 32814053]; LMNA (BioGRID) [PMID 24623722]; LMNB2 (IntAct/BioGRID) [PMID 32296183]; LMO3 (IntAct) [PMID 32814053]; LRP2 (BioGRID) [PMID 33961781]; LZTS2 (IntAct/BioGRID) [PMID 32296183]; MAN2C1 (BioGRID) [PMID 33961781].
ZC2HC1C interacts with MAPK9 (IntAct/BioGRID) [PMID 32296183]; MAPRE3 (IntAct/BioGRID) [PMID 32296183]; MID2 (IntAct/BioGRID) [PMID 25416956]; MTUS2 (IntAct/BioGRID) [PMID 21516116, 25416956]; NCKIPSD (IntAct/BioGRID) [PMID 32296183]; NDEL1 (IntAct/BioGRID) [PMID 32296183]; NDOR1 (IntAct/BioGRID) [PMID 32296183]; NEFL (IntAct) [PMID 32814053]; NEK6 (IntAct/BioGRID) [PMID 32296183]; NOXA1 (IntAct/BioGRID) [PMID 32296183]; NTAQ1 (IntAct/BioGRID) [PMID 32296183]; OSGIN1 (IntAct/BioGRID) [PMID 32296183]; PFDN5 (IntAct/BioGRID) [PMID 32296183]; PIBF1 (BioGRID) [PMID 32296183]; PNMA1 (IntAct/BioGRID) [PMID 25416956]; POLR1C (IntAct/BioGRID) [PMID 32296183]; PPIA (IntAct) [PMID 32814053]; PPP1R9B (BioGRID) [PMID 33961781]; PRKAB2 (IntAct/BioGRID) [PMID 32296183]; PRPH (IntAct) [PMID 32814053]; PSTPIP1 (IntAct/BioGRID) [PMID 32296183]; RABGEF1 (IntAct/BioGRID) [PMID 25416956]; RAD51D (IntAct/BioGRID) [PMID 32296183]; RAN (IntAct) [PMID 32814053]; RINT1 (IntAct/BioGRID) [PMID 32296183].
ZC2HC1C interacts with RNF11 (IntAct) [PMID 32814053]; RNF123 (BioGRID) [PMID 29676528]; SETDB1 (IntAct) [PMID 32814053]; SFN (IntAct/BioGRID) [PMID 25416956]; SH3GLB1 (IntAct) [PMID 32814053]; SIKE1 (IntAct/BioGRID) [PMID 32296183, 33961781]; SMARCD1 (IntAct/BioGRID) [PMID 32296183]; SORBS3 (IntAct/BioGRID) [PMID 32296183]; SPAG5 (IntAct/BioGRID) [PMID 25416956]; TFIP11 (IntAct/BioGRID) [PMID 25416956, 30886144, 31515488]; TNPO2 (IntAct/BioGRID) [PMID 32296183]; TRAF1 (IntAct/BioGRID) [PMID 25416956]; TRAF2 (IntAct/BioGRID) [PMID 25416956, 32296183]; TRIM23 (IntAct/BioGRID) [PMID 25416956, 32296183]; TRIM27 (IntAct/BioGRID) [PMID 21516116, 25416956]; TRIM55 (IntAct/BioGRID) [PMID 31391242]; TRIM63 (IntAct/BioGRID) [PMID 31391242]; UBASH3A (IntAct/BioGRID) [PMID 32296183]; UBQLN1 (IntAct) [PMID 32814053]; VPS52 (IntAct/BioGRID) [PMID 32296183]; WFS1 (IntAct) [PMID 32814053]; YWHAG (IntAct) [PMID 32814053]; ZNF655 (IntAct/BioGRID) [PMID 32296183]; ZNF76 (IntAct/BioGRID) [PMID 32296183].